Organism: Mus musculus
Source: miEAA, GO Annotations indirect mature

microRNAs (18):
mmu-miR-1195 mmu-miR-1199-5p mmu-miR-1896 mmu-miR-216b-5p mmu-miR-3089-5p mmu-miR-329-3p mmu-miR-344d-3p mmu-miR-344e-3p mmu-miR-362-3p mmu-miR-377-3p mmu-miR-410-3p mmu-miR-466f-3p mmu-miR-466i-3p mmu-miR-466l-3p mmu-miR-466m-3p mmu-miR-466o-3p mmu-miR-5135 mmu-miR-692

microRNA set: positive regulation of bleb assembly (GO:1904172)
